Organism: Homo sapiens
Source: Enrichr library Orphanet Augmented 2021
Set type: genes associated with a disease
Resource: http://www.orphadata.org/

Genes (101):
- TRAP1 (TNF receptor associated protein 1)
- MACROD1 (mono-ADP ribosylhydrolase 1)
- PMPCA (peptidase, mitochondrial processing subunit alpha)
- GOT2 (glutamic-oxaloacetic transaminase 2)
- MRPS18B (mitochondrial ribosomal protein S18B)
- PYCR3 (pyrroline-5-carboxylate reductase 3)
- FDX2 (ferredoxin 2)
- PCCB (propionyl-CoA carboxylase subunit beta)
- RUVBL2 (RuvB like AAA ATPase 2)
- PRMT1 (protein arginine methyltransferase 1)
- COQ3 (coenzyme Q3, methyltransferase)
- FARSB (phenylalanyl-tRNA synthetase subunit beta)
- SAMM50 (SAMM50 sorting and assembly machinery component)
- MRPS27 (mitochondrial ribosomal protein S27)
- MRPS15 (mitochondrial ribosomal protein S15)
- MLST8 (MTOR associated protein MLST8)
- EXOSC7 (exosome component 7)
- TIMM13 (translocase of inner mitochondrial membrane 13)
- ATP5MC3 (ATP synthase membrane subunit c locus 3)
- CCDC51 (coiled-coil domain containing 51)
- TUFM (Tu translation elongation factor, mitochondrial)
- MCAT (malonyl-CoA-acyl carrier protein transacylase)
- NUDC (nuclear distribution C, dynein complex regulator)
- MECR (mitochondrial trans-2-enoyl-CoA reductase)
- C8orf33 (chromosome 8 open reading frame 33)
- NABP2 (nucleic acid binding protein 2)
- TIMM50 (translocase of inner mitochondrial membrane 50)
- ERI3 (ERI1 exoribonuclease family member 3)
- THOP1 (thimet oligopeptidase 1)
- TEDC2 (tubulin epsilon and delta complex 2)
- EARS2 (glutamyl-tRNA synthetase 2, mitochondrial)
- GCSH (glycine cleavage system protein H)
- SARS2 (seryl-tRNA synthetase 2, mitochondrial)
- NLE1 (notchless homolog 1)
- RRP9 (ribosomal RNA processing 9, U3 small nucleolar RNA binding protein)
- AARSD1 (alanyl-tRNA synthetase domain containing 1)
- EBNA1BP2 (EBNA1 binding protein 2)
- SLC25A10 (solute carrier family 25 member 10)
- TUBG1 (tubulin gamma 1)
- PA2G4 (proliferation-associated 2G4)
- B4GALT2 (beta-1,4-galactosyltransferase 2)
- AHCY (adenosylhomocysteinase)
- NDUFS8 (NADH:ubiquinone oxidoreductase core subunit S8)
- TSFM (Ts translation elongation factor, mitochondrial)
- GOT1 (glutamic-oxaloacetic transaminase 1)
- GATB (glutamyl-tRNA amidotransferase subunit B)
- STOML2 (stomatin like 2)
- PEMT (phosphatidylethanolamine N-methyltransferase)
- ABCF2 (ATP binding cassette subfamily F member 2)
- SNRNP25 (small nuclear ribonucleoprotein U11/U12 subunit 25)
- PHB1 (prohibitin 1)
- PSMC3 (proteasome 26S subunit, ATPase 3)
- MRPS16 (mitochondrial ribosomal protein S16)
- NTMT1 (N-terminal Xaa-Pro-Lys N-methyltransferase 1)
- MRPL4 (mitochondrial ribosomal protein L4)
- CHCHD6 (coiled-coil-helix-coiled-coil-helix domain containing 6)
- MDH2 (malate dehydrogenase 2)
- NUDT8 (nudix hydrolase 8)
- RPUSD3 (RNA pseudouridine synthase D3)
- B9D1 (B9 domain containing 1)
- POLD2 (DNA polymerase delta 2, accessory subunit)
- CYC1 (cytochrome c1)
- MRPL24 (mitochondrial ribosomal protein L24)
- NDUFS3 (NADH:ubiquinone oxidoreductase core subunit S3)
- CHID1 (chitinase domain containing 1)
- GCAT (glycine C-acetyltransferase)
- PSMB5 (proteasome 20S subunit beta 5)
- TIMM44 (translocase of inner mitochondrial membrane 44)
- ELP6 (elongator acetyltransferase complex subunit 6)
- PSMD8 (proteasome 26S subunit, non-ATPase 8)
- ATP5MC1 (ATP synthase membrane subunit c locus 1)
- BCAT2 (branched chain amino acid transaminase 2)
- EIF2B3 (eukaryotic translation initiation factor 2B subunit gamma)
- TMEM201 (transmembrane protein 201)
- MRPL12 (mitochondrial ribosomal protein L12)
- UQCC2 (ubiquinol-cytochrome c reductase complex assembly factor 2)
- BCS1L (BCS1 ubiquinol-cytochrome c reductase complex chaperone)
- NME1 (NME/NM23 nucleoside diphosphate kinase 1)
- MRPS2 (mitochondrial ribosomal protein S2)
- NAXE (NAD(P)HX epimerase)
- NDUFV1 (NADH:ubiquinone oxidoreductase core subunit V1)
- TMEM177 (transmembrane protein 177)
- MYL6B (myosin light chain 6B)
- ALKBH2 (alkB homolog 2, alpha-ketoglutarate dependent dioxygenase)
- FAHD2A (fumarylacetoacetate hydrolase domain containing 2A)
- SFXN4 (sideroflexin 4)
- RBFA (ribosome binding factor A)
- MRPL2 (mitochondrial ribosomal protein L2)
- BOLA3 (bolA family member 3)
- NOC2L (NOC2 like nucleolar associated transcriptional repressor)
- MRTO4 (MRT4 homolog, ribosome maturation factor)
- COPS6 (COP9 signalosome subunit 6)
- MRPS7 (mitochondrial ribosomal protein S7)
- MRPL37 (mitochondrial ribosomal protein L37)
- PSMB2 (proteasome 20S subunit beta 2)
- TMEM161A (transmembrane protein 161A)
- SLC33A2 (solute carrier family 33 member 2)
- PXMP2 (peroxisomal membrane protein 2)
- DNAJA3 (DnaJ heat shock protein family (Hsp40) member A3)
- TARS2 (threonyl-tRNA synthetase 2, mitochondrial)
- NHP2 (NHP2 ribonucleoprotein)

Gene list: MEPAN syndrome ORPHA:508093
